ZNF445 (zinc finger protein 445)
Homo sapiens, GTRD 20.06

Method: at least one ChIP-seq meta-cluster of the factor in the promoter, -1000 to +100 bp from the transcription start site

Bound genes (9):
KCNT1, CCDC144A, BLCAP, ENSG00000267348, HNRNPH1, ENOSF1, ENSG00000269469, MGMT, GET4
